leukocyte cell-cell adhesion
Mus musculus, Gene Ontology annotations

The attachment of a leukocyte to another cell via adhesion molecules.

Identifier: GO:0007159
Synonyms: leukocyte adhesion; leukocyte cell adhesion
Parent terms: is a cell-cell adhesion
Child terms with annotated genes: leukocyte adhesion to vascular endothelial cell (29); leukocyte aggregation (14); B cell adhesion (3)
Aspect: biological process
Evidence codes: IBA biological aspect of ancestor; IDA direct assay; IEA electronic annotation; IMP mutant phenotype; ISO sequence orthology; ISS sequence or structural similarity; NAS non-traceable author statement

Genes annotated directly (22):
- Ccl5 (C-C motif chemokine ligand 5): involved in, ISS; IEA; ISO
- Cd24a (CD24a antigen): acts upstream of or within, IDA PMID:7534304; IDA PMID:8117278; IDA PMID:8557754; IDA PMID:8562500; 1 more
- Ezr (ezrin): involved in, IEA
- Fermt3 (fermitin family member 3): involved in, IMP PMID:19234461; ISS; IBA; IEA; 1 more
- Icam1 (intercellular adhesion molecule 1): acts upstream of or within, IMP PMID:8562500 | involved in, IBA; IEA; ISO
- Icam2 (intercellular adhesion molecule 2): involved in, IBA; IEA; ISO
- Icam4 (intercellular adhesion molecule 4): involved in, IBA; IEA; ISO
- Icam5 (intercellular adhesion molecule 5, telencephalin): involved in, IBA
- Itga4 (integrin alpha 4): acts upstream of or within, IMP PMID:8562500 | involved in, NAS PMID:30819933; IEA; ISO
- Itga5 (integrin alpha 5 (fibronectin receptor alpha)): acts upstream of or within, IMP PMID:8557754
- Itgal (integrin alpha L): acts upstream of or within, IDA PMID:15064761; IDA PMID:8117278; IMP PMID:8562500 | involved in, IEA; ISO
- Itgam (integrin alpha M): acts upstream of or within, IMP PMID:8562500
- Itgb1 (integrin beta 1 (fibronectin receptor beta)): involved in, NAS PMID:30819933; IEA; ISO
- Jam2 (junction adhesion molecule 2): involved in, IBA
- L1cam (L1 cell adhesion molecule): acts upstream of or within, IMP PMID:8117278; IMP PMID:8557754
- Msn (moesin): involved in, IEA
- Ptprc (protein tyrosine phosphatase receptor type C): acts upstream of or within, IMP PMID:7743522
- Selp (selectin, platelet): acts upstream of or within, IMP PMID:8557754; IMP PMID:8562500 | involved in, IEA; ISO
- Syk (spleen tyrosine kinase): involved in, ISS; IEA; ISO
- Tcam1 (testicular cell adhesion molecule 1): involved in, IBA; IEA
- Tnip1 (TNFAIP3 interacting protein 1): involved in, ISS; ISO
- Vcam1 (vascular cell adhesion molecule 1): acts upstream of or within, IMP PMID:8562500 | involved in, IBA; ISO

Genes annotated directly: involved in, IEA; ISO (8):
- Pecam1 (platelet/endothelial cell adhesion molecule 1)
- Rock1 (Rho-associated coiled-coil containing protein kinase 1)
- Umod (uromodulin)
- Nt5e (5' nucleotidase, ecto)
- Itgax (integrin alpha X)
- Apoa4 (apolipoprotein A-IV)
- F11r (F11 receptor)
- Sele (selectin, endothelial cell)

Genes annotated directly: involved in, IBA; ISO (4):
Cd177, Itgb2, Itgb2l, Olr1

Genes annotated directly: involved in, ISO (6):
- Calca (calcitonin/calcitonin-related polypeptide, alpha)
- Cd209a (CD209a antigen)
- Cd209c (CD209c antigen)
- Cd209e (CD209e antigen)
- Lypd10 (Ly6/PLAUR domain containing 10)
- Lypd11 (Ly6/PLAUR domain containing 11)

Complexes and other annotated entities (1):
- integrin alpha4-beta1 complex: involved in, NAS PMID:30819933

Further genes annotated to more specific terms (30):
- Cd47 (CD47 antigen (Rh-related antigen, integrin-associated signal transducer))
- Thbs1 (thrombospondin 1)
- Sema4d (sema domain, immunoglobulin domain (Ig), transmembrane domain (TM) and short cytoplasmic domain, (semaphorin) 4D)
- Tnf (tumor necrosis factor)
- Slc39a8 (solute carrier family 39 (metal ion transporter), member 8)
- Il1b (interleukin 1 beta)
- Itgb7 (integrin beta 7)
- Rac2 (Rac family small GTPase 2)
- Gm5849 (predicted gene 5849)
- Podxl2 (podocalyxin-like 2)
- Bmp7 (bone morphogenetic protein 7)
- S100a9 (S100 calcium binding protein A9 (calgranulin B))
- Ext1 (exostosin glycosyltransferase 1)
- Madcam1 (mucosal vascular addressin cell adhesion molecule 1)
- Gcnt1 (glucosaminyl (N-acetyl) transferase 1, core 2)
- Cfh (complement component factor h)
- Cd44 (CD44 antigen)
- S100a8 (S100 calcium binding protein A8 (calgranulin A))
- Lep (leptin)
- Spn (sialophorin)
- Add2 (adducin 2)
- Lrg1 (leucine-rich alpha-2-glycoprotein 1)
- Cx3cr1 (C-X3-C motif chemokine receptor 1)
- Golph3 (golgi phosphoprotein 3)
- Ccr2 (C-C motif chemokine receptor 2)
- Sell (selectin, lymphocyte)
- Selplg (selectin, platelet (p-selectin) ligand)
- Stk10 (serine/threonine kinase 10)
- Gpr35 (G protein-coupled receptor 35)
- Chst4 (carbohydrate sulfotransferase 4)
